Set: Familial Amyloid Polyneuropathy
Species: Homo sapiens
Database: Harmonizome dataset DisGeNET Gene-Disease Associations
Link: https://www.disgenet.org/browser/0/1/0/C0936273
Set type: disease
Association: gene-disease associations curated from genetic association studies
Measurement: genetic association by data aggregation from genome-wide association and other genetic association studies

Genes (7):
GSN TACSTD2 TGFBI TNMD TTR CYLD OSMR
